# BxPC-3

Organism: Homo sapiens
Source: Enrichr library DepMap WG CRISPR Screens Sanger CellLines 2019
Set type: genes whose CRISPR knockout reduces the fitness of a cancer cell line
Resource: https://depmap.org/

Genes (164):
ACACA, ACTB, ADAR, AGAP6, AMD1, ANLN, AQP7, ARID4B, ASCC3, ASNS, ATP5F1C, ATP5MGL, ATP6V0E1, BIRC2, C19orf53, CASTOR3P, CCDC174, CD86, CDK6, CFL1, CFLAR, CIAO2A, CMTR1, COXFA4, CTDNEP1,
DCTN4, DDX51, DEFB129, DEPDC1, DHX33, DMRTC2, EAF1, EFR3A, EIF4H, ERI1, FAR2, FKBP3, GABPB1, GTF2H2, GTF2H4, GTF2IRD2B, H2AB1, H2BC21, H2BC5, H3C15, HBS1L, HEPN1, HGS, HIKESHI, HMGN5,
HNRNPM, HSP90B1, IFNL2, IL7, IPO7, ISY1-RAB43, KLF5, KRT81, KRTAP4-4, KRTAP5-3, KRTAP5-5, LCE5A, LGALS9, LSM10, MAEA, MAP3K7, MAPK1, MBD3L3, MED12, MED24, MED29, MYH9, NBAS, NFYB, NRBF2,
NSMCE1, NSMCE2, NSMCE3, NSMCE4A, NXF2, OAF, PAXBP1, PDCD2, PPIL1, PPP1CA, PPP3R1, PRAMEF22, PRB1, PRDX3, PRP4K, RAB5A, RAB7A, RANBP2, RCN1, RGPD2, RLIM, RNF103-CHMP3, RNF4, RPAIN, RPL10,
RPL29, RPRD1B, RRAGC, SAT2, SCAP, SCGB1C1, SKP2, SLC25A31, SLC25A38, SLC35A3, SLC39A10, SNRNP48, SPANXA2, SPRR2G, SRP72, SSX1, STK3, STYX, SUCLA2, SVBP, TAF1D, TBCC, TBL1XR1, TBP, TCEAL7,
TGIF2LY, TIMM23, TIPARP, TLK2, TMEM216, TOMM20, TRIM48, TTF1, TYMS, TYRO3, UBA6, UBE2D2, UBE2H, UBE3D, UCHL5, UFC1, UGT2B15, UQCRH, USP18, USP8, VPS37A, WASL, WDR26, WFDC13, WNK1,
XAGE3, XCL1, YPEL5, ZFP14, ZMAT2, ZMAT5, ZNF141, ZNF486, ZNF559, ZNF705D, ZNF85, ZNF98, ZNHIT6, ZRSR2
